# HNRNPUL1 (heterogeneous nuclear ribonucleoprotein U like 1)

Organism: Homo sapiens
Source: ChIP-Atlas target genes
Method: ChIP-seq peaks within 1 kb of the transcription start site, averaged over public experiments; at most 1,000 genes are listed

Genes ranked by mean peak score (1000):
GPR39, FGFR4, MTRNR2L8, MTRNR2L9, PRRT1B, RGPD2, RGPD1, MTRNR2L2, BCAR1, GOLT1A, ZC3H7A, ADARB1, SEC22C, NKTR, STX16, COPS7B, MTRNR2L10, METTL9, CDC42EP4, NDUFS7, VWA5B2, HAAO, NSFL1C, MRPL40, HIRA,
HAVCR1, CCDC57, GPR137, BAD, RABGGTA, KANSL3, STX18, APOH, RBSN, UCKL1, MST1L, MIA2, KIF16B, PSMF1, MOB4, RETSAT, KIF22, IST1, SH3TC1, EXOC2, ISOC2, WTAP, SOD2, PAQR9, ARID1A,
CPPED1, FLOT1, DDX1, DAGLA, RMDN3, CEMP1, TDP2, ACOT13, GSPT1, UBE2F, ZNF76, SRI, PEX3, ADAT2, SURF6, ZNF335, EPB41L5, AKR1C4, SGK2, HUS1, MRPL21, IGHMBP2, FUS, MTRNR2L1, DPY19L4,
DPP4, MRPL58, LRRC59, TMEM41A, ATIC, SPINK1, ZCWPW1, MEPCE, MED23, GTF2H2C, GTF2H2C_2, ZCCHC3, FAM53C, CDC25C, SIRT4, ZC3H6, SHH, LRATD2, HTRA2, SLX9, ARHGEF1, RFESD, MCM7, AP4M1, DCAF10,
TIGD1, SOX6, EIF4E2, SNX17, EIF2B4, ANKEF1, SLC24A1, MZT2A, INTS14, WDTC1, PRR5-ARHGAP8, PRR5, WFDC3, NRL, DNTTIP1, DCAF11, STAT1, RUSF1, PKD1, SCAND1, ACLY, RTF2, SPNS1, MCOLN1, DRAP1,
C11orf68, ACSM3, NOC4L, HGFAC, EIF2D, DDX51, C12orf57, RTEL1, TOB2, SPRY2, TANK, GNE, USPL1, HMGB1, ALG1, ADPGK, RAB3IP, NUDT3, EPC2, TXNDC11, POFUT3, FADS2, FADS1, STK4, NCBP3,
CMTR1, PLD3, MTRNR2L6, CUL7, COMMD1, CCT4, C19orf47, COG1, ANKS4B, ATXN2L, RMDN2, DNAJC9, NFAT5, DNAJB4, MIEN1, FITM2, ZNF425, ZNF398, TRPC4AP, SMPD4, PALB2, MZT2B, DCTN5, SERPINB9, NUP214,
LUC7L3, TCEA3, KIFC3, IMPDH2, NCOA3, WDFY1, SPATC1L, PLK1, SNAP47, RAF1, JMJD4, TMEM170A, ZGPAT, MRPL38, ARFRP1, MTF2, CCNL1, SLC7A6OS, SH2D6, PRMT7, NRSN2, H2BC12, H2AC12, ATAD3A, MRTO4,
EMC1, CLTC, ALAD, BIRC5, AIG1, TOB1, MRM3, GLOD4, ACY1, GARS1, RPL13, JUNB, IARS1, MEMO1, EIF4A3, ABCC6, SMAD7, SIRT1, TOP3B, RFXANK, EEF1AKMT4-ECE2, EEF1AKMT4, CAPNS1, BORCS8, ALG3,
PET117, KMT2A, KAT14, TRIAP1, TATDN3, RPS15, NSL1, SAR1B, MYO9B, HAUS8, ZNF337, WDR74, REXO4, IQCH, GZF1, AAGAB, VSNL1, PDRG1, IGFBP1, EEF1AKMT2, FAM227B, DTWD1, XTBD1, VARS2, USP15,
GAL3ST1, DDIT4, AGFG2, ZNF786, TM9SF1, SLC35E2A, ADRM1, SERPINA10, C8A, SLC44A1, FCSK, DBI, C2orf76, TRNAU1AP, PTCD1, PSMG3, PKP4, KLB, HERPUD1, FLYWCH1, DICER1, CPSF4, MST1, MANBAL, AURKAIP1,
LATS1, POLDIP3, TUBGCP3, SETD1A, PRDX1, LSR, GLTPD2, ZNF652, SMARCD2, FAHD2A, DCP1A, DGAT1, PTPRA, TRMU, TBCD, ARFGAP2, TXLNA, ATP5MJ, ZC3H3, THAP7, SNRNP200, SLC4A2, PLA2G15, HSPA1B, AMN,
ADCY6, STMP1, IQSEC3, TK1, NUCKS1, WWOX, TMEM222, SRCAP, LOC730183, UBFD1, HSPE1-MOB4, HSPE1, HSPD1, EARS2, ANKRD39, USP36, TAF15, DUSP6, CRB3, GTF2H2, GID8, DNAJB2, DIDO1, CTNNB1, PRELID2,
HADHB, HADHA, ZNF341, NDUFAB1, ARHGEF12, PRR14L, TTLL12, RPN2, MROH8, H4C11, C6orf47, STRBP, ERLN, NAB2, HSP90AB1, GTF2H3, EIF2B1, EDC4, NAE1, ADH6, USP42, RAB5IF, PSMD3, LSM2, CX3CL1,
CBX1, PRC1, POMT1, POLR2J3, EMC9, TTPAL, PLEKHM3, PKHD1, MBTPS1, LTV1, HPN, HEXA, CDK5RAP3, PCIF1, MRPS31, HNRNPUL1, GGCX, ARK2N, MAP1LC3B, LZTR1, FBXO31, ZER1, TOMM22, PVALEF, PSMD12,
PHLDB2, MYH7B, GSS, DNAJC5, DCPS, CPLX2, COPS9, CLK3, CIPC, ADPRS, LMTK1, UNC93A, SNRNP70, SEC13, RAD54L2, MRPL12, KPNB1, CTNNBL1, SNTB2, NUBP1, MRPL39, DIAPH1, RBP4, PUM1, POR,
LRP10, HECTD1, DDC, SMIM29, RFC2, PCID2, CUL4A, ALDOA, STK32C, SMDT1, NAA20, LRRC27, ISOC1, ARIH1, ZNF232, WBP4, SEPTIN7, MRPS26, INKA2, ELF1, SOS1, SCRIB, POLG, OTUD7B, NUTF2,
NDUFC2-KCTD14, NDUFC2, MAP2K6, CLEC16A, CENPT, TTC23L, PDE8A, MYADM, LYRM1, HBQ1, DCUN1D3, TMEM14C, TCEA2, MARCHF8, FAM120B, DNAJB1, BTBD1, WDR25, WARS1, KCNMB3, GID4, DRAM1, ATPAF2, PDF, MDM4,
LUC7L, DHRS4L1, CXADR, CCDC97, SERPINA7, SEL1L, RAP1GAP, NEURL2, MRPL45, GDF5, DBNL, CTSA, CNPY3, CEP250, AFM, MARCHF7, ZNF497, WDR62, VAMP5, THAP8, SNX11, GNPNAT1, E2F6, FGA, FDXR,
CACUL1, ZSCAN32, ZNF174, GSDMD, CNPPD1, ATR, MAVS, HBS1L, SPHK2, RPL18, NKIRAS2, KNOP1, EFHC1, DNAJC7, CSE1L, CMC2, CASC3, ZNF181, RPIA, PPIL4, HEATR5A, DDAH2, CSPP1, ANGEL1, SVIL,
SEMA4G, PGS1, MKS1, LAMP1, FAM110A, CYRIB, AVPI1, POLR3E, NUP188, NAA80, LOC112694756, HYAL3, HOXA3, DOLK, CCDC88A, ATP6V0D1, ALDH18A1, YTHDF2, TPD52L2, TAOK2, STARD3, SAFB, SAFB2, MAZ, ATRIP,
XPO7, SSNA1, RIF1, LRP6, GPSM3, CNOT11, CCDC137, ANAPC2, ZNF23, XRN2, TMEM127, NOB1, HM13, CIAO1, TKFC, THTPA, SLC35H1, PSME1, HASPIN, DDB1, CYP51A1, CDK4, VPS16, TUFM, SH2B1,
RNPS1, POMZP3, PCED1A, GTF2IRD2B, CSRNP2, ARL6IP1, TMEM242, RAD23A, MSH5, MAML3, ZBTB4, TRMT61B, POLR2A, NOTCH2NLA, IMMT, EMC8, CRBN, COX4I1, UBE2Q1, RSAD1, NOXA1, NAGK, EIF1, CENPBD1P, ARL8B,
SLBP, NOTCH2NLC, NOTCH2, KIF1B, TAP2, NBPF1, NAPB, N4BP2L1, IDI1, FAM162A, MIX23, THAP4, RSPH3, PKM, ITGB1BP1, HNF4G, GPRC5C, DHRS4L2, CPSF3, ATG4B, ZCCHC4, TMEM72, THEM4, SLC25A16, SCAF1,
PRKRA, PJVK, PCK2, H3-3B, EIF2B3, DRG2, CFAP410, CCNL2, AGRN, TADA1, RANBP2, IQGAP2, ZC3H18, DCXR, CDKN2D, C5orf24, TMEM14A, STK16, MLX, HEXB, GLB1L, CILK1, CDIP1, ZNF69, SLC39A7,
RXRB, PPP5D1P, JAGN1, GOLGA1, GAN, VCF1, CALM3, MTNAP1, PRKDC, NFE2L1, MCM4, GEMIN7, CYREN, CLCN5, CEBPA, ATP1B1, SNAPC5, CALM1, USP32, TRDMT1, LOC389831, LDHA, H4C12, ELK4, CEBPB,
TOMM34, NMNAT1, LZIC, GMCL1, ADISSP, USP3, SLCO4C1, PLEKHG3, PGD, CYP20A1, BLOC1S4, BCL2L1, PTK6, MRPL20, GLIS2, EIF1B, ZNF554, RRP9, RCC1, PRDX2, PARP3, NOL7, MED9, MED15, IPO13,
CNTROB, CARD19, ANKFY1, ZNF700, YARS1, S100PBP, NARF, ERGIC3, CLIC4, ARHGEF18, VWA8, TCF12, MAT2A, KCTD5, GGNBP2, GET1-SH3BGR, GET1, AHCY, SLC25A13, RBL1, PHACTR4, MKNK2, DDX19A, HAPSTR1, SLX4IP,
GMFB, FBXO22, COQ9, CIAPIN1, PEX39, C16orf46, ABCB10, LDB3, TLE4, SRSF2, SAP25, PFKFB3, MFSD11, EIF4G2, COA3, CNTD1, CFL1, TEX10, TARDBP, SEC63, PRICKLE4, PHKG2, NBN, HEBP2, FRS3,
PSMB10, PMS1, ORMDL1, STARD7, STAM2, P4HA1, MAFF, C5, SECISBP2, JPT1, HSD17B2, GSE1, FAM133B, CSNK1A1, BRD2, ATG16L1, ZNF589, XKR7, TRAPPC2L, SYVN1, SRSF9, SRRT, SMIM13, SIRT6, PSMD11,
PKN3, OVCA2, MTRES1, MRPS15, GALNS, FRAT2, FAM8A1, EXOSC10, ECI1, DYNLL1, DIS3L2, IFT38, C17orf75, ANKRD24, ALAS1, ACOX3, ZNF250, TFRC, SNX5, MGME1, DTD2, CPSF1, BICD2, YWHAB, TF,
PARK7, MAN2C1, KLHL18, KIF9, SACK1D, DENR, CDHR2, BPHL, UXS1, TRIM37, SLC25A4, SHROOM1, FAM174C, ZNF343, UBXN4, PKIG, NME6, NABP1, MRPL15, MFN2, HDAC4, FER, EMP2, CYP27A1, ARFGAP1,
APMAP, TGFBR3, MINDY2, FAM193A, COMTD1, CAPN10, ANXA11, ANKRD36, ZNF48, UBQLN1, TSN, VMA12, TGIF2, SRPRA, SNAPC2, SLC17A9, RTL10, POLDIP2, NDST2, NAA60, MRNIP, GNB1L, AKR1B1, DYNLT2, SLX1B,
SLX1A, SIRPA, PIEZO1, NDUFA10, KLHL27, ERMARD, CCDC91, CABLES2, C16orf95, BOLA2-SMG1P6, BOLA2B, BOLA2, TLN1, RBM6, POLE3, DNMT3A, CREB3, CLCC1, C9orf43, USP47, TRAM1, TMX4, SIVA1, NOL11, MRPS23,
LRRC61, ID1, FOXJ3, FAF1, CYB5A, ASXL1, ASPA, ANAPC11, ALYREF, ACTR3C, ABCB6, ZNF248, SLC38A10, SCAP, RABL2B, MSH4, SLC33A2, KRCC1, IDE, AIFM2, USP20, TYK2, TXNDC15, TGM2, TBL3,
TAB1, SP3, RUVBL2, RRP1, RER1, RAD9A, RABL2A, POLR2J, PCCB, PA2G4, OMA1, NXF1, NOP9, MORN1, MATCAP1, GYS1, FAN1, FAM131A, EPN1, EIF3G, EFEMP2, DHRS1, DHDDS, DEF8, DDX46,
DAB1, CITED2, C9orf78, ATXN7L2, ZNF410, WASHC4, TRAF6, IFT54, TERF2, SKIC2, RNASEH1, RAG1, NELFE, LRCH4, GGA2, GCHFR, FBXO24, DNAJC22, TRAK2, TOE1, STRADB, SESN2, SCAMP4, RPS16, PHYH,
PDXDC1, MUTYH, CREB3L2, ADAT3, ZNF219, UNC50, TSG101, TRMT2A, STBD1, SPSB2, RANBP1, COA5, WDR27, VKORC1, FASTKD4, STARD9, SPAST, SEC14L1, SCLY, RNF149, PLEC, HSP90AA1, ETFA, DYNC2I1, C6orf120,
ABHD12, ZNF436, TOP1, TINF2, TIMM13, TCF3, SERPINB1, HAUS4, GRHPR, FZD5, CCDC24, TLL2, SLC39A6, PTK2B, NDUFA12, LAD1, KPNA2, COPS8, CDKN2AIP, AMACR, TENT5A, SRXN1, SLC35B2, SFXN5, SAR1A,
RNF103-CHMP3, RMND5A, PRPF6, EIF5, DSN1, CIRBP, BRWD1, AMZ2, ZNF778, ZNF621, UBALD2, TMEM37, RING1, GPT, CNTRL, CENPS-CORT, CENPS, ACTB, TAOK1, STARD4, SRSF6, SMAD5, PRPSAP1, NUS1, MAPK1IP1L
